Organism: Homo sapiens
Source: miEAA, TransmiR Transcription factors precursor

microRNAs (440):
hsa-let-7a-2 hsa-let-7f-2 hsa-let-7i hsa-mir-100 hsa-mir-101-1 hsa-mir-10392 hsa-mir-10396a hsa-mir-10397 hsa-mir-103a-1 hsa-mir-10526 hsa-mir-106b hsa-mir-11401 hsa-mir-1182 hsa-mir-1200 hsa-mir-12115 hsa-mir-12127 hsa-mir-12129 hsa-mir-12130 hsa-mir-12132 hsa-mir-12133 hsa-mir-12135 hsa-mir-12136 hsa-mir-1255b-2 hsa-mir-1256 hsa-mir-125b-1
hsa-mir-1273h hsa-mir-1278 hsa-mir-128-1 hsa-mir-1281 hsa-mir-1288 hsa-mir-1289-1 hsa-mir-1291 hsa-mir-1292 hsa-mir-1294 hsa-mir-1296 hsa-mir-1302-10 hsa-mir-1302-11 hsa-mir-1302-2 hsa-mir-1302-3 hsa-mir-1302-4 hsa-mir-1302-9 hsa-mir-1306 hsa-mir-1343 hsa-mir-141 hsa-mir-142 hsa-mir-146a hsa-mir-146b hsa-mir-151a hsa-mir-155 hsa-mir-15a
hsa-mir-16-1 hsa-mir-17 hsa-mir-181c hsa-mir-181d hsa-mir-1825 hsa-mir-1843 hsa-mir-18a hsa-mir-191 hsa-mir-1910 hsa-mir-1913 hsa-mir-1972-1 hsa-mir-1976 hsa-mir-19a hsa-mir-19b-1 hsa-mir-200c hsa-mir-20a hsa-mir-21 hsa-mir-2116 hsa-mir-216a hsa-mir-218-1 hsa-mir-223 hsa-mir-2277 hsa-mir-2355 hsa-mir-2467 hsa-mir-25
hsa-mir-26a-2 hsa-mir-2861 hsa-mir-2909 hsa-mir-3064 hsa-mir-30c-1 hsa-mir-30e hsa-mir-3115 hsa-mir-3116-1 hsa-mir-3120 hsa-mir-3121 hsa-mir-3128 hsa-mir-3133 hsa-mir-3135a hsa-mir-3136 hsa-mir-3138 hsa-mir-3140 hsa-mir-3142 hsa-mir-3143 hsa-mir-3150a hsa-mir-3150b hsa-mir-3153 hsa-mir-3163 hsa-mir-3177 hsa-mir-3180-3 hsa-mir-3181
hsa-mir-3183 hsa-mir-3185 hsa-mir-3188 hsa-mir-3190 hsa-mir-3191 hsa-mir-3192 hsa-mir-3193 hsa-mir-3197 hsa-mir-3199-2 hsa-mir-32 hsa-mir-3200 hsa-mir-320a hsa-mir-320b-1 hsa-mir-320b-2 hsa-mir-320e hsa-mir-330 hsa-mir-339 hsa-mir-33a hsa-mir-340 hsa-mir-3605 hsa-mir-3609 hsa-mir-3610 hsa-mir-3613 hsa-mir-3614 hsa-mir-3618
hsa-mir-3648-2 hsa-mir-3652 hsa-mir-3655 hsa-mir-3657 hsa-mir-3658 hsa-mir-3661 hsa-mir-3665 hsa-mir-3667 hsa-mir-3671 hsa-mir-3674 hsa-mir-3677 hsa-mir-3678 hsa-mir-3680-1 hsa-mir-3680-2 hsa-mir-3684 hsa-mir-3688-2 hsa-mir-3692 hsa-mir-3908 hsa-mir-3912 hsa-mir-3913-1 hsa-mir-3917 hsa-mir-3921 hsa-mir-3934 hsa-mir-3936 hsa-mir-3939
hsa-mir-3941 hsa-mir-3960 hsa-mir-3973 hsa-mir-425 hsa-mir-4256 hsa-mir-4260 hsa-mir-4263 hsa-mir-4281 hsa-mir-4285 hsa-mir-4306 hsa-mir-4307 hsa-mir-4315-1 hsa-mir-4315-2 hsa-mir-4326 hsa-mir-4420 hsa-mir-4422 hsa-mir-4427 hsa-mir-4428 hsa-mir-4429 hsa-mir-4435-2 hsa-mir-4437 hsa-mir-4438 hsa-mir-4440 hsa-mir-4441 hsa-mir-4444-1
hsa-mir-4448 hsa-mir-4449 hsa-mir-4451 hsa-mir-4453 hsa-mir-4457 hsa-mir-4458 hsa-mir-4470 hsa-mir-4476 hsa-mir-4477b hsa-mir-4485 hsa-mir-4487 hsa-mir-4496 hsa-mir-4498 hsa-mir-4505 hsa-mir-4506 hsa-mir-4507 hsa-mir-4508 hsa-mir-4511 hsa-mir-4513 hsa-mir-4514 hsa-mir-4515 hsa-mir-4518 hsa-mir-4519 hsa-mir-4522 hsa-mir-4523
hsa-mir-4530 hsa-mir-4537 hsa-mir-4538 hsa-mir-4539 hsa-mir-4540 hsa-mir-4633 hsa-mir-4637 hsa-mir-4638 hsa-mir-4639 hsa-mir-4640 hsa-mir-4642 hsa-mir-4644 hsa-mir-4645 hsa-mir-4648 hsa-mir-4651 hsa-mir-4654 hsa-mir-4655 hsa-mir-4657 hsa-mir-4659b hsa-mir-4666a hsa-mir-4668 hsa-mir-4671 hsa-mir-4677 hsa-mir-4680 hsa-mir-4681
hsa-mir-4685 hsa-mir-4686 hsa-mir-4690 hsa-mir-4721 hsa-mir-4723 hsa-mir-4727 hsa-mir-4729 hsa-mir-4733 hsa-mir-4736 hsa-mir-4737 hsa-mir-4738 hsa-mir-4742 hsa-mir-4745 hsa-mir-4748 hsa-mir-4750 hsa-mir-4753 hsa-mir-4755 hsa-mir-4757 hsa-mir-4761 hsa-mir-4762 hsa-mir-4774 hsa-mir-4775 hsa-mir-4779 hsa-mir-4781 hsa-mir-4782
hsa-mir-4786 hsa-mir-4796 hsa-mir-4797 hsa-mir-4804 hsa-mir-484 hsa-mir-486-1 hsa-mir-5001 hsa-mir-5009 hsa-mir-5010 hsa-mir-5047 hsa-mir-508 hsa-mir-5087 hsa-mir-5088 hsa-mir-5091 hsa-mir-5093 hsa-mir-5094 hsa-mir-5188 hsa-mir-5191 hsa-mir-5193 hsa-mir-5194 hsa-mir-5195 hsa-mir-548aa-2 hsa-mir-548ac hsa-mir-548ar hsa-mir-548at
hsa-mir-548au hsa-mir-548aw hsa-mir-548b hsa-mir-548c hsa-mir-548d-1 hsa-mir-548e hsa-mir-548h-2 hsa-mir-548o-2 hsa-mir-548t hsa-mir-550a-2 hsa-mir-550a-3 hsa-mir-551b hsa-mir-553 hsa-mir-555 hsa-mir-556 hsa-mir-5571 hsa-mir-5572 hsa-mir-5579 hsa-mir-558 hsa-mir-5585 hsa-mir-568 hsa-mir-5684 hsa-mir-5690 hsa-mir-5696 hsa-mir-5706
hsa-mir-580 hsa-mir-581 hsa-mir-583 hsa-mir-590 hsa-mir-591 hsa-mir-597 hsa-mir-6070 hsa-mir-6075 hsa-mir-6079 hsa-mir-6080 hsa-mir-6084 hsa-mir-609 hsa-mir-6090 hsa-mir-612 hsa-mir-6125 hsa-mir-6132 hsa-mir-615 hsa-mir-619 hsa-mir-620 hsa-mir-623 hsa-mir-629 hsa-mir-630 hsa-mir-634 hsa-mir-636 hsa-mir-638
hsa-mir-649 hsa-mir-650 hsa-mir-6501 hsa-mir-6505 hsa-mir-6508 hsa-mir-6512 hsa-mir-6513 hsa-mir-6514 hsa-mir-6515 hsa-mir-6529 hsa-mir-661 hsa-mir-663a hsa-mir-664b hsa-mir-6719 hsa-mir-6722 hsa-mir-6728 hsa-mir-6730 hsa-mir-6731 hsa-mir-6732 hsa-mir-6737 hsa-mir-6738 hsa-mir-6739 hsa-mir-6740 hsa-mir-6746 hsa-mir-6747
hsa-mir-6751 hsa-mir-6755 hsa-mir-6758 hsa-mir-676 hsa-mir-6762 hsa-mir-6764 hsa-mir-6766 hsa-mir-6769a hsa-mir-6770-3 hsa-mir-6771 hsa-mir-6775 hsa-mir-6779 hsa-mir-6780a hsa-mir-6783 hsa-mir-6785 hsa-mir-6793 hsa-mir-6796 hsa-mir-6797 hsa-mir-6802 hsa-mir-6803 hsa-mir-6804 hsa-mir-6805 hsa-mir-6807 hsa-mir-6813 hsa-mir-6816
hsa-mir-6818 hsa-mir-6819 hsa-mir-6821 hsa-mir-6823 hsa-mir-6824 hsa-mir-6831 hsa-mir-6832 hsa-mir-6836 hsa-mir-6840 hsa-mir-6842 hsa-mir-6844 hsa-mir-6847 hsa-mir-6850 hsa-mir-6852 hsa-mir-6853 hsa-mir-6854 hsa-mir-6855 hsa-mir-6856 hsa-mir-6857 hsa-mir-6859-1 hsa-mir-6859-3 hsa-mir-6871 hsa-mir-6874 hsa-mir-6877 hsa-mir-6879
hsa-mir-6880 hsa-mir-6883 hsa-mir-6888 hsa-mir-6889 hsa-mir-6892 hsa-mir-7-1 hsa-mir-708 hsa-mir-7106 hsa-mir-7109 hsa-mir-7111 hsa-mir-7114 hsa-mir-744 hsa-mir-760 hsa-mir-761 hsa-mir-762 hsa-mir-765 hsa-mir-7706 hsa-mir-7845 hsa-mir-7847 hsa-mir-7848 hsa-mir-7850 hsa-mir-7852 hsa-mir-7974 hsa-mir-8059 hsa-mir-8064
hsa-mir-8075 hsa-mir-8078 hsa-mir-8083 hsa-mir-8086 hsa-mir-8089 hsa-mir-885 hsa-mir-9-2 hsa-mir-922 hsa-mir-92a-1 hsa-mir-93 hsa-mir-933 hsa-mir-940 hsa-mir-942 hsa-mir-95 hsa-mir-98

microRNA set: CREBBP
